Set: Saddle Nose
Species: Homo sapiens
Database: Harmonizome dataset DisGeNET Gene-Phenotype Associations
Link: https://www.disgenet.org/browser/0/1/0/C0264169
Set type: phenotype
Association: gene-phenotype associations curated from genetic association studies
Measurement: genetic association by data aggregation from genome-wide association and other genetic association studies

Genes (10):
- ZEB2 (zinc finger E-box binding homeobox 2)
- FBXL4 (F-box and leucine rich repeat protein 4)
- KDF1 (keratinocyte differentiation factor 1)
- IGF1 (insulin like growth factor 1)
- SHANK3 (SH3 and multiple ankyrin repeat domains 3)
- SOST (sclerostin)
- RECQL4 (RecQ like helicase 4)
- NFKBIA (NFKB inhibitor alpha)
- FOXC1 (forkhead box C1)
- EBP (EBP cholestenol delta-isomerase)
